# mbnl2

Organism: Homo sapiens
Source: Harmonizome dataset GeneRIF Biological Term Annotations
Set type: biological term
Association: gene-biological term associations from literature-supported statements describing functions of genes
Measurement: association by literature curation

muscleblind-like splicing regulator 2. This gene is a member of the muscleblind protein family which was initially described in Drosophila melanogaster. This gene encodes a C3H-type zinc finger protein that modulates alternative splicing of pre-mRNAs. Muscleblind proteins bind specifically to expanded dsCUG RNA but not to normal size CUG repeats and may thereby play a role in the pathophysiology of myotonic dystrophy. Several alternatively spliced transcript variants have been described but the full-length natures of only some have been determined. [provided by RefSeq, Mar 2012] (NCBI Entrez Gene Database, 10150)

Genes (2):
- MBNL1 (muscleblind like splicing regulator 1)
- MBNL2 (muscleblind like splicing regulator 2)
